# PD148403

Organism: Homo sapiens
Source: Probes & Drugs

Targets (14):
- NPC1 (NPC intracellular cholesterol transporter 1): biochemical pActivity 5.45
- RORC (RAR related orphan receptor C): biochemical pActivity 5.9
- POS-1: biochemical pActivity 5.15
- FFP: biochemical pActivity 4.15
- ATM (ATM serine/threonine kinase): biochemical pActivity 6.15
- USP2 (ubiquitin specific peptidase 2): biochemical pActivity 4.95
- MEX-5: biochemical pActivity 6.54
- NFE2L2 (NFE2 like bZIP transcription factor 2): biochemical pActivity 5.6
- KEAP1 (kelch like ECH associated protein 1): biochemical pActivity 5.6
- TGR: biochemical pActivity 4.6
- FBXO3 (F-box protein 3): biochemical pActivity 4.7
- MEN1 (menin 1): biochemical pActivity 5.38
- RAB9A (RAB9A, member RAS oncogene family): biochemical pActivity 6.1
- KMT2A (lysine methyltransferase 2A): biochemical pActivity 5.38
